farnesol biosynthetic process
Candida albicans SC5314, Gene Ontology annotations

The chemical reactions and pathways resulting in the formation of the sesquiterpenoid alcohol farnesol, 3,7,11-trimethyl-2,6,10,dodecatrien-1-ol.

Identifier: GO:0006715
Synonyms: farnesol anabolism; farnesol biosynthesis; farnesol formation; farnesol synthesis
Parent terms: is a polyprenol biosynthetic process; is a sesquiterpenoid biosynthetic process; is a farnesol metabolic process; is a primary alcohol biosynthetic process
Aspect: biological process
Evidence codes: IMP mutant phenotype

Genes annotated directly (2):
- DPP3 (bifunctional diacylglycerol diphosphate phosphatase/phosphatidate phosphatase): acts upstream of or within, IMP PMID:17283095
- CWH8 (Cwh8p): acts upstream of or within, IMP PMID:40919816
